# nucleolus (part 1 of 2)

Organism: Rattus norvegicus
Source: Gene Ontology annotations
Aspect: cellular component
Evidence codes: IBA biological aspect of ancestor; IDA direct assay; IEA electronic annotation; ISO sequence orthology; ISS sequence or structural similarity

A small, dense body one or more of which are present in the nucleus of eukaryotic cells. It is rich in RNA and protein, is not bounded by a limiting membrane, and is not seen during mitosis. Its prime function is the transcription of the nucleolar DNA into 45S ribosomal-precursor RNA, the processing of this RNA into 5.8S, 18S, and 28S components of ribosomal RNA, and the association of these components with 5S RNA and proteins synthesized outside the nucleolus. This association results in the formation of ribonucleoprotein precursors; these pass into the cytoplasm and mature into the 40S and 60S subunits of the ribosome.

Genes annotated directly (25):
- Adar (adenosine deaminase, RNA-specific): is active in, IBA; ISO | located in, ISO
- Akap8 (A-kinase anchoring protein 8): located in, IEA; ISO | part of, IEA
- Aopep (aminopeptidase O): is active in, IBA | located in, IEA; ISO | part of, ISS
- Ddb1 (damage-specific DNA binding protein 1): is active in, ISO
- Dhx33 (DEAH-box helicase 33): is active in, IBA; ISO | located in, IEA; ISO
- Dnajb9 (DnaJ heat shock protein family (Hsp40) member B9): located in, IDA PMID:11525638
- Fbll1 (fibrillarin like rRNA 2'-O-methyltransferase 1): is active in, IEA; ISO | located in, IEA; ISO
- Flna (filamin A): located in, ISO | part of, IEA
- Gnl3 (G protein nucleolar 3): is active in, IBA | located in, IDA PMID:12464630; IDA PMID:15657390; IEA; ISO
- H1f2 (H1.2 linker histone, cluster member): is active in, ISO | located in, ISO
- Liat1 (ligand of ATE1): is active in, IBA; IEA; ISO
- Mybbp1a (MYB binding protein 1a): is active in, IBA | located in, IEA; ISS; ISO
- Myg1 (MYG1 exonuclease): is active in, IEA; ISO | located in, IEA
- Nol12 (nucleolar protein 12): is active in, IBA | located in, IDA PMID:16430885; IEA; ISO
- Nolc1 (nucleolar and coiled-body phosphoprotein 1): is active in, IBA | located in, IDA PMID:10679015; IEA; ISO
- Nr1h3 (nuclear receptor subfamily 1, group H, member 3): located in, IDA PMID:17341476
- Pa2g4 (proliferation-associated 2G4): located in, IDA PMID:16832058; IEA; ISO
- Pes1 (pescadillo ribosomal biogenesis factor 1): located in, IEA; ISS; ISO
- Rbm10 (RNA binding motif protein 10): is active in, ISO
- Rps19 (ribosomal protein S19): located in, IDA PMID:16289379; IEA; ISO; ISS PMID:16289379
- Smug1 (single-strand-selective monofunctional uracil-DNA glycosylase 1): located in, ISO; ISS PMID:12718543
- Trmt1l (tRNA methyltransferase 1-like): is active in, ISS; ISO | located in, IEA
- Utp15 (UTP15, small subunit processome component): is active in, IBA | located in, IEA; ISS; ISO
- Utp25 (UTP25 small subunit processome component): located in, IEA; ISS; ISO
- Wdr55 (WD repeat domain 55): located in, ISS; IEA

Genes annotated directly: located in, IEA (1430):
AABR07004232.1, AABR07011733.1, AABR07013425.1, AABR07018132.1, AABR07018556.1, AABR07043115.1, AABR07043347.1, AABR07046707.1, AABR07048648.1, AABR07048992.1, AABR07064590.1, AC105531.1, AC111292.6, AC112801.2, AC132740.1, AC136161.1, Ang2, Arl6ip4, C1qbp, Cebpa, Cenpw, Cetn3, Chtop, Daxx, Dcaf17,
Ddx49, Dgcr8, Drosha, Eif6, Eme1, ENSRNOG00000062952, ENSRNOG00000063041, ENSRNOG00000063117, ENSRNOG00000063521, ENSRNOG00000066543, ENSRNOG00000067098, ENSRNOG00000067254, ENSRNOG00000067427, ENSRNOG00000067857, ENSRNOG00000068795, ENSRNOG00000069050, ENSRNOG00000069224, ENSRNOG00000070519, ENSRNOG00000070910, ENSRNOG00000070938, Esf1, Fcf1, Fsaf1, Fst, Gar1,
Gm22598, Gpx4, Gtpbp10, Haus8l2, Hspa8, Hspa9, Hus1, Isg20l1, Isg20l2, Isg20l3, Kdm2b, Kdm5a, Krt18, LOC100364427, LOC100365839, LOC100912037, LOC102547700, LOC102547864, LOC102551819, LOC108352066, LOC120093043, LOC120093044, LOC120093051, LOC120093054, LOC120093055,
LOC120093316, LOC120093317, LOC120093321, LOC120093322, LOC120093323, LOC120093325, LOC120093326, LOC120093327, LOC120093328, LOC120093329, LOC120093330, LOC120093331, LOC120093332, LOC120093333, LOC120093334, LOC120093343, LOC120093351, LOC120093352, LOC120093354, LOC120093356, LOC120093358, LOC120093359, LOC120093360, LOC120093361, LOC120093362,
LOC120093363, LOC120093364, LOC120093365, LOC120093366, LOC120093367, LOC120093369, LOC120093370, LOC120093373, LOC120093374, LOC120093376, LOC120093380, LOC120093382, LOC120093388, LOC120093389, LOC120093392, LOC120093406, LOC120093410, LOC120093419, LOC120093422, LOC120093424, LOC120093425, LOC120093428, LOC120093429, LOC120093431, LOC120093433,
LOC120093434, LOC120093435, LOC120093436, LOC120093437, LOC120093438, LOC120093439, LOC120093440, LOC120093442, LOC120093444, LOC120093446, LOC120093447, LOC120093448, LOC120093449, LOC120093450, LOC120093452, LOC120093453, LOC120093455, LOC120093456, LOC120093457, LOC120093458, LOC120093459, LOC120093461, LOC120093462, LOC120093466, LOC120093468,
LOC120093469, LOC120093474, LOC120093476, LOC120093479, LOC120093484, LOC120093944, LOC120093946, LOC120093948, LOC120093952, LOC120093957, LOC120093958, LOC120093959, LOC120093962, LOC120093965, LOC120093966, LOC120093967, LOC120093968, LOC120093969, LOC120093970, LOC120093971, LOC120093972, LOC120093975, LOC120093976, LOC120093977, LOC120093978,
LOC120093979, LOC120093980, LOC120093981, LOC120093982, LOC120093987, LOC120093988, LOC120093992, LOC120093995, LOC120094000, LOC120094001, LOC120094006, LOC120094008, LOC120094009, LOC120094012, LOC120094013, LOC120094015, LOC120094016, LOC120094021, LOC120094022, LOC120094023, LOC120094442, LOC120094444, LOC120094446, LOC120094450, LOC120094451,
LOC120094454, LOC120094455, LOC120094456, LOC120094465, LOC120094466, LOC120094468, LOC120094469, LOC120094470, LOC120094473, LOC120094475, LOC120094476, LOC120094477, LOC120094478, LOC120094479, LOC120094480, LOC120094484, LOC120094485, LOC120094486, LOC120094487, LOC120094488, LOC120094489, LOC120094490, LOC120094491, LOC120094492, LOC120094494,
LOC120094495, LOC120094496, LOC120094497, LOC120094498, LOC120094500, LOC120094501, LOC120094502, LOC120094503, LOC120094505, LOC120094506, LOC120094509, LOC120094514, LOC120094517, LOC120094521, LOC120094522, LOC120094882, LOC120094887, LOC120094889, LOC120094891, LOC120094899, LOC120094900, LOC120094901, LOC120094902, LOC120094904, LOC120094906,
LOC120094908, LOC120094909, LOC120094910, LOC120094911, LOC120094912, LOC120094914, LOC120094915, LOC120094917, LOC120094918, LOC120094919, LOC120094920, LOC120094921, LOC120094923, LOC120094924, LOC120094925, LOC120094940, LOC120094949, LOC120095384, LOC120095389, LOC120095390, LOC120095394, LOC120095397, LOC120095402, LOC120095403, LOC120095409,
LOC120095410, LOC120095411, LOC120095412, LOC120095413, LOC120095414, LOC120095419, LOC120095420, LOC120095421, LOC120095423, LOC120095424, LOC120095429, LOC120095433, LOC120095434, LOC120095435, LOC120095436, LOC120095437, LOC120095439, LOC120095440, LOC120095441, LOC120095442, LOC120095443, LOC120095444, LOC120095445, LOC120095446, LOC120095447,
LOC120095448, LOC120095450, LOC120095451, LOC120095457, LOC120095461, LOC120095462, LOC120095468, LOC120095469, LOC120095729, LOC120095731, LOC120095732, LOC120095734, LOC120095736, LOC120095737, LOC120095738, LOC120095739, LOC120095740, LOC120095741, LOC120095744, LOC120095745, LOC120095746, LOC120095747, LOC120095748, LOC120095749, LOC120095750,
LOC120095752, LOC120095754, LOC120095755, LOC120095756, LOC120095759, LOC120095760, LOC120095763, LOC120095764, LOC120095765, LOC120095767, LOC120095771, LOC120095778, LOC120095779, LOC120096106, LOC120096107, LOC120096111, LOC120096113, LOC120096114, LOC120096116, LOC120096117, LOC120096122, LOC120096123, LOC120096124, LOC120096125, LOC120096127,
LOC120096374, LOC120096376, LOC120096377, LOC120096378, LOC120096380, LOC120096381, LOC120096383, LOC120096385, LOC120096386, LOC120096387, LOC120096388, LOC120096389, LOC120096390, LOC120096393, LOC120096394, LOC120096395, LOC120096396, LOC120096397, LOC120096398, LOC120096399, LOC120096400, LOC120096404, LOC120096405, LOC120096407, LOC120096408,
LOC120096409, LOC120096410, LOC120096411, LOC120096412, LOC120096417, LOC120096422, LOC120096425, LOC120096426, LOC120096779, LOC120096783, LOC120096787, LOC120096788, LOC120096791, LOC120096792, LOC120096793, LOC120096796, LOC120096797, LOC120096798, LOC120096800, LOC120096801, LOC120096802, LOC120096803, LOC120096804, LOC120096805, LOC120096807,
LOC120096808, LOC120096809, LOC120096810, LOC120096811, LOC120096812, LOC120096813, LOC120096815, LOC120096816, LOC120096818, LOC120096819, LOC120096820, LOC120096821, LOC120096822, LOC120096823, LOC120096829, LOC120096832, LOC120096833, LOC120096840, LOC120097209, LOC120097213, LOC120097214, LOC120097215, LOC120097218, LOC120097219, LOC120097224,
LOC120097227, LOC120097228, LOC120097229, LOC120097230, LOC120097231, LOC120097232, LOC120097233, LOC120097235, LOC120097236, LOC120097237, LOC120097238, LOC120097239, LOC120097240, LOC120097241, LOC120097242, LOC120097243, LOC120097244, LOC120097247, LOC120097248, LOC120097249, LOC120097250, LOC120097251, LOC120097252, LOC120097253, LOC120097254,
LOC120097255, LOC120097257, LOC120097258, LOC120097259, LOC120097273, LOC120097276, LOC120097580, LOC120097581, LOC120097582, LOC120097583, LOC120097585, LOC120097586, LOC120097587, LOC120097589, LOC120097591, LOC120097592, LOC120097593, LOC120097594, LOC120097595, LOC120097598, LOC120097599, LOC120097600, LOC120097601, LOC120097602, LOC120097604,
LOC120097605, LOC120097606, LOC120097609, LOC120097611, LOC120097616, LOC120097617, LOC120097624, LOC120097665, LOC120097670, LOC120097671, LOC120097672, LOC120097674, LOC120097972, LOC120097973, LOC120097974, LOC120097975, LOC120097977, LOC120097978, LOC120097979, LOC120097981, LOC120097982, LOC120097983, LOC120097984, LOC120097985, LOC120097986,
LOC120097987, LOC120097988, LOC120097989, LOC120097990, LOC120097993, LOC120097994, LOC120097995, LOC120097996, LOC120097999, LOC120098000, LOC120098006, LOC120098008, LOC120098009, LOC120098010, LOC120098012, LOC120098349, LOC120098350, LOC120098351, LOC120098359, LOC120098360, LOC120098361, LOC120098362, LOC120098364, LOC120098365, LOC120098367,
LOC120098369, LOC120098370, LOC120098371, LOC120098372, LOC120098376, LOC120098378, LOC120098379, LOC120098380, LOC120098381, LOC120098382, LOC120098383, LOC120098384, LOC120098385, LOC120098386, LOC120098387, LOC120098389, LOC120098391, LOC120098395, LOC120098396, LOC120098397, LOC120098401, LOC120098404, LOC120098405, LOC120098674, LOC120098675,
LOC120098676, LOC120098678, LOC120098681, LOC120098684, LOC120098686, LOC120098687, LOC120098689, LOC120098690, LOC120098691, LOC120098692, LOC120098694, LOC120098695, LOC120098696, LOC120098697, LOC120098699, LOC120098700, LOC120098701, LOC120098710, LOC120098732, LOC120098737, LOC120099016, LOC120099017, LOC120099018, LOC120099019, LOC120099020,
LOC120099022, LOC120099023, LOC120099028, LOC120099029, LOC120099063, LOC120099065, LOC120099066, LOC120099067, LOC120099073, LOC120099074, LOC120099076, LOC120099077, LOC120099078, LOC120099079, LOC120099080, LOC120099439, LOC120099441, LOC120099442, LOC120099445, LOC120099448, LOC120099449, LOC120099451, LOC120099452, LOC120099453, LOC120099459,
LOC120099460, LOC120099461, LOC120099462, LOC120099463, LOC120099464, LOC120099465, LOC120099467, LOC120099468, LOC120099470, LOC120099471, LOC120099472, LOC120099473, LOC120099474, LOC120099475, LOC120099476, LOC120099477, LOC120099479, LOC120099481, LOC120099482, LOC120099483, LOC120099484, LOC120099485, LOC120099486, LOC120099487, LOC120099488,
LOC120099489, LOC120099490, LOC120099492, LOC120099493, LOC120099495, LOC120099496, LOC120099497, LOC120099498, LOC120099499, LOC120099500, LOC120099501, LOC120099506, LOC120099507, LOC120099510, LOC120099514, LOC120099518, LOC120099519, LOC120099520, LOC120099521, LOC120099545, LOC120100003, LOC120100227, LOC120100233, LOC120100235, LOC120100236,
LOC120100237, LOC120100238, LOC120100239, LOC120100240, LOC120100241, LOC120100242, LOC120100243, LOC120100244, LOC120100246, LOC120100247, LOC120100248, LOC120100249, LOC120100250, LOC120100251, LOC120100252, LOC120100253, LOC120100254, LOC120100255, LOC120100257, LOC120100258, LOC120100259, LOC120100260, LOC120100261, LOC120100262, LOC120100263,
LOC120100264, LOC120100265, LOC120100266, LOC120100268, LOC120100269, LOC120100270, LOC120100271, LOC120100272, LOC120100274, LOC120100275, LOC120100276, LOC120100277, LOC120100279, LOC120100280, LOC120100281, LOC120100282, LOC120100283, LOC120100284, LOC120100285, LOC120100286, LOC120100288, LOC120100290, LOC120100291, LOC120100292, LOC120100305,
LOC120100306, LOC120100307, LOC120100308, LOC120100310, LOC120100312, LOC120100313, LOC120100314, LOC120100315, LOC120100316, LOC120100317, LOC120100318, LOC120100319, LOC120100320, LOC120100321, LOC120100323, LOC120100324, LOC120100325, LOC120100326, LOC120100327, LOC120100329, LOC120100330, LOC120100331, LOC120100332, LOC120100333, LOC120100335,
LOC120100336, LOC120100337, LOC120100340, LOC120100341, LOC120100346, LOC120100349, LOC120100351, LOC120100354, LOC120100355, LOC120100357, LOC120100358, LOC120100359, LOC120100360, LOC120100362, LOC120100363, LOC120100366, LOC120100368, LOC120100369, LOC120100370, LOC120100371, LOC120100372, LOC120100374, LOC120100375, LOC120100376, LOC120100377,
LOC120100379, LOC120100382, LOC120100383, LOC120100384, LOC120100385, LOC120100391, LOC120100392, LOC120100394, LOC120100395, LOC120100397, LOC120100399, LOC120100400, LOC120100401, LOC120100402, LOC120100403, LOC120100404, LOC120100405, LOC120100406, LOC120100407, LOC120100408, LOC120100410, LOC120100411, LOC120100412, LOC120100413, LOC120100414,
LOC120100415, LOC120100416, LOC120100417, LOC120100418, LOC120100419, LOC120100421, LOC120100422, LOC120100423, LOC120100424, LOC120100425, LOC120100426, LOC120100427, LOC120100428, LOC120100430, LOC120100432, LOC120100433, LOC120100435, LOC120100436, LOC120100439, LOC120100440, LOC120100441, LOC120100442, LOC120100444, LOC120100445, LOC120100447,
LOC120100448, LOC120100461, LOC120100462, LOC120100463, LOC120100464, LOC120100468, LOC120100471, LOC120100474, LOC120100477, LOC120100481, LOC120100482, LOC120100484, LOC120100487, LOC120101212, LOC120101226, LOC120101227, LOC120101228, LOC120101232, LOC120101236, LOC120101237, LOC120101238, LOC120101239, LOC120101240, LOC120101241, LOC120101244,
LOC120101245, LOC120101246, LOC120101247, LOC120101250, LOC120101251, LOC120101253, LOC120101255, LOC120101256, LOC120101257, LOC120101258, LOC120101259, LOC120101261, LOC120101262, LOC120101263, LOC120101264, LOC120101265, LOC120101266, LOC120101267, LOC120101268, LOC120101269, LOC120101270, LOC120101271, LOC120101272, LOC120101274, LOC120101275,
LOC120101276, LOC120101278, LOC120101279, LOC120101280, LOC120101281, LOC120101282, LOC120101283, LOC120101284, LOC120101285, LOC120101286, LOC120101287, LOC120101289, LOC120101290, LOC120101291, LOC120101292, LOC120101293, LOC120101294, LOC120101295, LOC120101296, LOC120101297, LOC120101298, LOC120101300, LOC120101301, LOC120101302, LOC120101303,
LOC120101304, LOC120101305, LOC120101307, LOC120101309, LOC120101311, LOC120101313, LOC120101314, LOC120101315, LOC120101317, LOC120101318, LOC120101319, LOC120101320, LOC120101321, LOC120101323, LOC120101325, LOC120101326, LOC120101327, LOC120101330, LOC120101332, LOC120101334, LOC120101335, LOC120101337, LOC120101338, LOC120101339, LOC120101340,
LOC120101341, LOC120101361, LOC120101362, LOC120101365, LOC120101375, LOC120101983, LOC120101987, LOC120101999, LOC120102003, LOC120102004, LOC120102008, LOC120102009, LOC120102014, LOC120102015, LOC120102016, LOC120102017, LOC120102019, LOC120102020, LOC120102022, LOC120102024, LOC120102025, LOC120102026, LOC120102027, LOC120102028, LOC120102029,
LOC120102030, LOC120102031, LOC120102032, LOC120102036, LOC120102038, LOC120102042, LOC120102043, LOC120102044, LOC120102045, LOC120102047, LOC120102048, LOC120102049, LOC120102051, LOC120102052, LOC120102054, LOC120102055, LOC120102056, LOC120102058, LOC120102059, LOC120102060, LOC120102061, LOC120102063, LOC120102064, LOC120102065, LOC120102067,
LOC120102069, LOC120102075, LOC120102080, LOC120102081, LOC120102083, LOC120102084, LOC120102092, LOC120102093, LOC120102098, LOC120102099, LOC120102102, LOC120102104, LOC120102608, LOC120102609, LOC120102622, LOC120102623, LOC120102625, LOC120102628, LOC120102629, LOC120102630, LOC120102631, LOC120102633, LOC120102634, LOC120102638, LOC120102639,
LOC120102641, LOC120102642, LOC120102643, LOC120102645, LOC120102647, LOC120102648, LOC120102649, LOC120102650, LOC120102651, LOC120102652, LOC120102653, LOC120102654, LOC120102656, LOC120102659, LOC120102660, LOC120102661, LOC120102662, LOC120102663, LOC120102664, LOC120102665, LOC120102666, LOC120102667, LOC120102669, LOC120102670, LOC120102671,
LOC120102672, LOC120102673, LOC120102675, LOC120102676, LOC120102677, LOC120102678, LOC120102680, LOC120102681, LOC120102682, LOC120102683, LOC120102684, LOC120102686, LOC120102688, LOC120102691, LOC120102693, LOC120102696, LOC120102697, LOC120102700, LOC120102702, LOC120102704, LOC120102705, LOC120102706, LOC120102711, LOC120102713, LOC120102715

Identifier: GO:0005730
Parent terms: is a intracellular membraneless organelle; part of nuclear lumen
Child terms with annotated genes: RNA polymerase I transcription regulator complex (5); fibrillar center (132); dense fibrillar component (6); granular component (8); nucleolar ribonuclease P complex (10); RNA polymerase I complex (15); nucleolar chromatin (1); box H/ACA snoRNP complex (6); small-subunit processome (84); Pwp2p-containing subcomplex of 90S preribosome (5); t-UTP complex (2); UTP-C complex (2); Mpp10 complex (3); eNoSc complex (3); PeBoW complex (3); B-WICH complex (8)
